# MyD88-dependent toll-like receptor 4 signaling pathway

Organism: Mus musculus
Source: Gene Ontology annotations
Aspect: biological process
Evidence codes: IDA direct assay

The series of molecular signals initiated by a ligand binding to a toll-like 4 receptor, where the MyD88 adaptor molecule mediates transduction of the signal. Toll-like 4 receptors bind bacterial lipopolysaccharide (LPS) to initiate an innate immune response.

Genes annotated directly (1):
- Lrrfip2 (leucine rich repeat (in FLII) interacting protein 2): acts upstream of or within, IDA PMID:19265123

Identifier: GO:0035660
Synonyms: MyD88-dependent TLR4 signaling pathway; MyD88-dependent toll-like receptor 4 signalling pathway
Parent terms: is a MyD88-dependent toll-like receptor signaling pathway; is a toll-like receptor 4 signaling pathway
